# Dentin, Secondary

Organism: Homo sapiens
Source: Harmonizome dataset DisGeNET Gene-Disease Associations
Set type: disease
Association: gene-disease associations curated from genetic association studies
Measurement: genetic association by data aggregation from genome-wide association and other genetic association studies

Genes (8):
- AXIN2 (axin 2)
- NES (nestin)
- KLF5 (KLF transcription factor 5)
- PHEX (phosphate regulating endopeptidase X-linked)
- TGFB1 (transforming growth factor beta 1)
- MTOR (mechanistic target of rapamycin kinase)
- SLC2A1 (solute carrier family 2 member 1)
- CTNNB1 (catenin beta 1)

Link: https://www.disgenet.org/browser/0/1/0/C0011434
